brush border epithelial cell
Danio rerio, ZFIN single-gene phenotypes, by affected structure or process

Identifier: ZFA:0009143
Synonyms: brush border epithelial cells
Parent terms: is a columnar/cuboidal epithelial cell
Child terms with annotated genes: enterocyte (18)
Aspect: zebrafish anatomy

Genes whose perturbation gives this phenotype (1):
- pam (peptidylglycine alpha-amidating monooxygenase): (microvillus absent) pam<mbg5/mbg5> ZDB-PUB-180316-2

Further genes annotated to more specific terms (18):
ahctf1, amn, atp6ap2, cdx1b, cse1l, cubn, dab2, ltv1, mttp, myo1b, myo5b, npc1, pllp, tm6sf2b, tpte, unc45a, vps33b, vps51
